OMIM Gene-Disease Associations
Organism: Homo sapiens
Source: Harmonizome
Disease- or phenotype-causing gene mutations for heritable human diseases or phenotypes curated from biomedical publications

ZBTB16 (leukemia, acute promyelocytic, pl2f/rara type)
BRCATA (breast cancer, 11:22 translocation associated)
ACADS (acyl-coa dehydrogenase, short-chain, deficiency of)
MAFD5 ({major affective disorder 5})
AIMP1 (leukodystrophy, hypomyelinating, 3)
VCL (cardiomyopathy, familial hypertrophic, 15)
ARX (lissencephaly, x-linked 2)
CMD1Q (cardiomyopathy, dilated, 1q)
TIMM8A (mohr-tranebjaerg syndrome; A mitochondrial metabolism disease that is characterized by hearing loss that begins early in life, problems with movement, impaired vision, and behavior problems. (Human Disease Ontology, DOID_0050757))
BSZQTL3 ([bone size quantitative trait locus 3])
KANK1 (cerebral palsy, spastic quadriplegic, 2)
IARS2 (?cataracts, growth hormone deficiency, sensory neuropathy, sensorineural hearing loss, and skeletal dysplasia)
CRYGS (cataract 20, multiple types)
ELAC2 (combined oxidative phosphorylation deficiency 17)
MCDR3 (macular dystrophy, retinal, 3)
FSHR (ovarian response to fsh stimulation)
INS (hyperproinsulinemia, familial, with or without diabetes)
MYO6 (deafness, autosomal dominant 22)
FHL1 (myopathy, reducing body, x-linked, childhood-onset)
ZIC3 (vacterl association, x-linked)
RAB7A (charcot-marie-tooth disease, type 2b)
SLC25A4 (progressive external ophthalmoplegia with mitochondrial dna deletions 3)
PTPN14 (choanal atresia and lymphedema)
GLUL (glutamine deficiency, congenital)
TCF4 (pitt-hopkins syndrome; Pitt-Hopkins syndrome (PHS) is characterized by the association of intellectual deficit, characteristic facial dysmorphism and problems of abnormal and irregular breathing. (Orphanet Rare Disease Ontology, Orphanet_2896))
CLCN1 (myotonia congenita, recessive)
ALS7 (amyotrophic lateral sclerosis 7; A type of ALS with loci associated with the disease located_in chromosome 20. (Human Disease Ontology, DOID_0060199))
EFEMP2 (cutis laxa, autosomal recessive, type ib)
CACNA1H ({epilepsy, childhood absence, susceptibility to, 6})
MTAP (diaphyseal medullary stenosis with malignant fibrous histiocytoma)
